Organism: Drosophila melanogaster
Source: Alliance of Genome Resources disease annotations
Evidence codes: IEA electronic annotation

Associated genes (23):
- per (period): implicated via orthology, IEA based on PER2 (Hsa)
- aralar1 (aralar1): marker via orthology, IEA based on Slc25a12 (Rno)
- InR (Insulin-like receptor): marker via orthology, IEA based on Igf1r (Rno)
- Lcch3 (Ligand-gated chloride channel homolog 3): marker via orthology, IEA based on Gabrb3 (Rno)
- Rpt4 (Regulatory particle triple-A ATPase 4): implicated via orthology, IEA based on psmc6 (Dre)
- Pten (Phosphatase and tensin homolog): marker via orthology, IEA based on Pten (Rno)
- Dh44-R2 (Diuretic hormone 44 receptor 2): marker via orthology, IEA based on Crhr1 (Rno)
- Dop2R (Dopamine 2-like receptor): implicated via orthology, IEA based on Drd2 (Rno)
- SerT (Serotonin transporter): marker via orthology, IEA based on Slc6a4 (Rno)
- Dh44-R1 (Diuretic hormone 44 receptor 1): marker via orthology, IEA based on Crhr1 (Rno)
- CG8916 (uncharacterized protein): marker via orthology, IEA based on Gabrg2 (Rno)
- Nmdar2 (NMDA receptor 2): marker via orthology, IEA based on Grin2b (Rno)
- Sam-S (S-adenosylmethionine Synthetase): marker via orthology, IEA based on Mat2a (Rno)
- sro (shroud): marker via orthology, IEA based on Hsd11b2 (Rno)
- Rpt4R (Regulatory particle triple-A ATPase 4-related): implicated via orthology, IEA based on psmc6 (Dre)
- Ube3a (Ubiquitin protein ligase E3A): marker via orthology, IEA based on Ube3a (Rno)
- HDAC1 (Histone deacetylase 1): marker via orthology, IEA based on Hdac2 (Rno)
- Prosbeta6 (Proteasome beta6 subunit): implicated via orthology, IEA based on psmb1 (Dre)
- G9a (G9a): marker via orthology, IEA based on Ehmt2 (Rno)
- CG10621 (uncharacterized protein): marker via orthology, IEA based on Mtr (Rno)
- Bhmt (Betaine-homocysteine S-methyltransferase): marker via orthology, IEA based on Mtr (Rno)
- AstC-R2 (Allatostatin C receptor 2): marker via orthology, IEA based on Oprk1 (Rno), Oprl1 (Rno)
- HDAC4 (Histone deacetylase 4): marker via orthology, IEA based on Hdac4 (Rno)

Further genes annotated to more specific terms (7):
Ank, CG43658, Dmtn, Indy, mth, Rho1, S6kII

Disease: fetal alcohol spectrum disorder
A specific developmental disorder and physical disorder that is characterized by physical, behavioral and learning birth defects resulting from maternal ingestion of alcohol during pregnancy.
Identifier: DOID:0050696
Synonyms: FAE (fetal alcohol effects); FASD; fetal alcohol syndrome; growth retardation, facial abnormalities, and central nervous system dysfunction
Parent terms: is a specific developmental disorder; is a alcohol-induced mental disorder; is a Fetal Diseases
Child terms with annotated genes: fetal alcohol syndrome (1); alcohol-related neurodevelopmental disorder (3); alcohol-related birth defects (3)
